# varicose

Organism: Homo sapiens
Source: Harmonizome dataset GeneRIF Biological Term Annotations
Set type: biological term
Association: gene-biological term associations from literature-supported statements describing functions of genes
Measurement: association by literature curation

Genes (30):
ACTA2 BCL2 COL3A1 EDN1 EDNRA EDNRB EPAS1 FBN1 HIF1A ICAM1 JUN KDR LOXL1 MGP MMP1 MMP3 MMP9 MTHFR PEPD POU2F1 RLN2 RXFP1 RXFP2 SERPINE1 SYNM
TGFB1 TIE1 TIMP2 TIMP3 VEGFA
